Organism: Homo sapiens
Source: Probes & Drugs

Targets (6):
- RECQL (RecQ like helicase): biochemical pActivity 5.15
- MEN1 (menin 1): biochemical pActivity 5.15
- KMT2A (lysine methyltransferase 2A): biochemical pActivity 4.4
- LMNA (lamin A/C): biochemical pActivity 8.49
- ALDH1A1 (aldehyde dehydrogenase 1 family member A1): biochemical pActivity 4.6
- MAPT (microtubule associated protein tau): biochemical pActivity 4.85

Compound: PD183377
